# nuclear type mitochondrial complex I deficiency 7

Organism: Xenopus laevis
Source: Alliance of Genome Resources disease annotations
Evidence codes: IEA electronic annotation

A nuclear type mitochondrial complex I deficiency that has material basis in homozygous or compound heterozygous mutation in the NDUFV2 gene on chromosome 18p11.22.

Associated genes (1):
- ndufv2.L (NADH:ubiquinone oxidoreductase core subunit V2 L homeolog): implicated via orthology, IEA based on NDUFV2 (Hsa)

Identifier: DOID:0112092
Synonyms: MC1DN7; NDUFV2-RELATED CONDITION
Parent terms: is a autosomal recessive disease; is a nuclear type mitochondrial complex I deficiency
